Organism: Xenopus laevis
Source: Gene Ontology annotations
Aspect: biological process
Evidence codes: ISS sequence or structural similarity

Genes annotated directly (1):
- atg4b.L (autophagy related 4B, cysteine peptidase L homeolog): acts upstream of or within, ISS

GO term: microautophagy
A type of autophagy where cytosolic components are ingested by late endosomes, lysosomes or yeast-type lytic vacuoles by direct invagination of the compartment membrane without prior sequestration into an autophagosome. The engulfing membranes fuse, resulting in the lysosomal delivery of the cargo wrapped in a single membrane derived from the invaginated lysosomal membrane.
Identifier: GO:0016237
Parent terms: is a autophagy
